NSC 113939
Homo sapiens, Probes & Drugs

Targets (7):
- HASPIN (histone H3 associated protein kinase): biochemical pActivity 8.3
- MAPK1 (mitogen-activated protein kinase 1): biochemical pActivity 6.1
- DOT1L (DOT1 like histone lysine methyltransferase): biochemical pActivity 4.75
- DYRK1A (dual specificity tyrosine phosphorylation regulated kinase 1A): biochemical pActivity 7.52
- CSNK1A1 (casein kinase 1 alpha 1): biochemical pActivity 6.54
- ADOK: biochemical pActivity 5.92
- ADK (adenosine kinase): biochemical pActivity 7.58
